Structure: larval DN1 neuron
Species: Drosophila melanogaster
Database: Alliance of Genome Resources curated wild-type expression
Description: A neuron whose soma is located in the dorso-anterior region of the larval brain cortex and projects to the larval optic neuropil (Keene et al., 2011). Some of the processes run along the axons of the larval s-LNv neurons and arborize near the s-LNv dendrites. It exhibits strong circadian cycling of Period (FBgn0003068) expression starting at about 15 hours post-hatching. There are one or two of these cells per hemisphere.
Identifier: FBbt:00001915
Synonyms: DN1L; dorsal neuron-1 larval; larval dorsal neuron-1
Parent terms: is a larval DN period neuron

Genes expressed here (7):
- per (period): (larval stage, in situ reporter) PMID:9254686; (third instar larval stage, immunohistochemistry) PMID:9254686
- Clk (Clock): (first instar larval stage, in situ reporter) PMID:26041931; (second instar larval stage, in situ reporter) PMID:26041931
- cwo (clockwork orange): (larval stage, in situ reporter) PMID:18375860
- Nplp1 (Neuropeptide-like precursor 1): (larval stage, immunohistochemistry) PMID:16856134
- VGlut (Vesicular glutamate transporter): (wandering third instar larval stage, immunohistochemistry) PMID:18302156
- tim (timeless): (third instar larval stage, immunohistochemistry) PMID:9254686; (larval stage, in situ reporter) PMID:10842219; 2 more
- cry (cryptochrome): (wandering third instar larval stage, in situ reporter) PMID:18302156; (larval stage, in situ reporter) PMID:16856134
